Organism: Homo sapiens
Source: Harmonizome dataset TargetScan Predicted Conserved microRNA Targets
Set type: microRNA
Association: target gene-microRNA associations predicted using conserved miRNA seed sequences
Measurement: association by computational motif search

Genes (6):
SETD1B, HDGF, SLC12A5, CELF2, GNAI2, SHOX2

Gene set: hsa-miR-95
microRNA 95. microRNAs (miRNAs) are short (20-24 nt) non-coding RNAs that are involved in post-transcriptional regulation of gene expression in multicellular organisms by affecting both the stability and translation of mRNAs. miRNAs are transcribed by RNA polymerase II as part of capped and polyadenylated primary transcripts (pri-miRNAs) that can be either protein-coding or non-coding. The primary transcript is cleaved by the Drosha ribonuclease III enzyme to produce an approximately 70-nt stem-loop precursor miRNA (pre-miRNA), which is further cleaved by the cytoplasmic Dicer ribonuclease to generate the mature miRNA and antisense miRNA star (miRNA*) products. The mature miRNA is incorporated into a RNA-induced silencing complex (RISC), which recognizes target mRNAs through imperfect base pairing with the miRNA and most commonly results in translational inhibition or destabilization of the target mRNA. The RefSeq represents the predicted microRNA stem-loop. [provided by RefSeq, Sep 2009] (NCBI Entrez Gene Database, 407052)
Link: http://www.targetscan.org/cgi-bin/targetscan/vert_70/targetscan.cgi?mirg=hsa-miR-95
